Gene list: SK-N-FI
Species: Homo sapiens
Database: Harmonizome dataset COSMIC Cell Line Gene CNV Profiles
Description: Neuroblastoma cell line; derived in 1979 from a bone marrow metastasis from a 11 year old Caucasian male with poorly differentiated embryonal neuroblastoma. (BRENDA Tissue and Enzyme Source Ontology, BTO_0004218)
Set type: cell line
Association: gene-cell line associations by copy number variation of gene across cell lines
Measurement: copy number variation by microarray

High copy number (2):
CNTNAP3B, SPATA31A6

Low copy number (9):
MIR766, SEPTIN6, EVI2A, EVI2B, OMG, NF1, RAB11FIP4, OR2T11, OR2T10
